Gene set: Oxidative phosphorylation(Homo sapiens)
Species: Homo sapiens
Database: Harmonizome dataset WikiPathways Pathways 2014
Link: http://www.wikipathways.org/instance/WP623_r79961
Set type: pathway

Genes (62):
- ATP5F1A (ATP synthase F1 subunit alpha)
- ATP5F1B (ATP synthase F1 subunit beta)
- ATP5F1D (ATP synthase F1 subunit delta)
- ATP5F1E (ATP synthase F1 subunit epsilon)
- ATP5MC1 (ATP synthase membrane subunit c locus 1)
- ATP5MC2 (ATP synthase membrane subunit c locus 2)
- ATP5MC3 (ATP synthase membrane subunit c locus 3)
- ATP5ME (ATP synthase membrane subunit e)
- ATP5MF (ATP synthase membrane subunit f)
- ATP5MG (ATP synthase membrane subunit g)
- ATP5PB (ATP synthase peripheral stalk-membrane subunit b)
- ATP5PD (ATP synthase peripheral stalk subunit d)
- ATP5PF (ATP synthase peripheral stalk subunit F6)
- ATP5PO (ATP synthase peripheral stalk subunit OSCP)
- ATP6AP1 (ATPase H+ transporting accessory protein 1)
- ATP6AP2 (ATPase H+ transporting accessory protein 2)
- COXFA4 (cytochrome c oxidase associated subunit FA4)
- COXFA4L2 (cytochrome c oxidase hypoxia associated subunit FA4L2)
- DMAC2L (distal membrane arm assembly component 2 like)
- GZMB (granzyme B)
- MIR4691 (microRNA 4691)
- MT-ATP6 (mitochondrially encoded ATP synthase 6)
- MT-ND1 (mitochondrially encoded NADH dehydrogenase 1)
- MT-ND2 (mitochondrially encoded NADH dehydrogenase 2)
- MT-ND3 (mitochondrially encoded NADH dehydrogenase 3)
- MT-ND4 (mitochondrially encoded NADH dehydrogenase 4)
- MT-ND4L (mitochondrially encoded NADH 4L dehydrogenase)
- MT-ND5 (mitochondrially encoded NADH dehydrogenase 5)
- MT-ND6 (mitochondrially encoded NADH dehydrogenase 6)
- NDUFA10 (NADH:ubiquinone oxidoreductase subunit A10)
- NDUFA11 (NADH:ubiquinone oxidoreductase subunit A11)
- NDUFA2 (NADH:ubiquinone oxidoreductase subunit A2)
- NDUFA3 (NADH:ubiquinone oxidoreductase subunit A3)
- NDUFA5 (NADH:ubiquinone oxidoreductase subunit A5)
- NDUFA6 (NADH:ubiquinone oxidoreductase subunit A6)
- NDUFA7 (NADH:ubiquinone oxidoreductase subunit A7)
- NDUFA8 (NADH:ubiquinone oxidoreductase subunit A8)
- NDUFA9 (NADH:ubiquinone oxidoreductase subunit A9)
- NDUFAB1 (NADH:ubiquinone oxidoreductase subunit AB1)
- NDUFB1 (NADH:ubiquinone oxidoreductase subunit B1)
- NDUFB10 (NADH:ubiquinone oxidoreductase subunit B10)
- NDUFB2 (NADH:ubiquinone oxidoreductase subunit B2)
- NDUFB4 (NADH:ubiquinone oxidoreductase subunit B4)
- NDUFB5 (NADH:ubiquinone oxidoreductase subunit B5)
- NDUFB6 (NADH:ubiquinone oxidoreductase subunit B6)
- NDUFB7 (NADH:ubiquinone oxidoreductase subunit B7)
- NDUFB8 (NADH:ubiquinone oxidoreductase subunit B8)
- NDUFB9 (NADH:ubiquinone oxidoreductase subunit B9)
- NDUFC1 (NADH:ubiquinone oxidoreductase subunit C1)
- NDUFC2 (NADH:ubiquinone oxidoreductase subunit C2)
- NDUFC2-KCTD14 (NDUFC2-KCTD14 readthrough)
- NDUFS1 (NADH:ubiquinone oxidoreductase core subunit S1)
- NDUFS2 (NADH:ubiquinone oxidoreductase core subunit S2)
- NDUFS3 (NADH:ubiquinone oxidoreductase core subunit S3)
- NDUFS4 (NADH:ubiquinone oxidoreductase subunit S4)
- NDUFS5 (NADH:ubiquinone oxidoreductase subunit S5)
- NDUFS6 (NADH:ubiquinone oxidoreductase subunit S6)
- NDUFS7 (NADH:ubiquinone oxidoreductase core subunit S7)
- NDUFS8 (NADH:ubiquinone oxidoreductase core subunit S8)
- NDUFV1 (NADH:ubiquinone oxidoreductase core subunit V1)
- NDUFV2 (NADH:ubiquinone oxidoreductase core subunit V2)
- NDUFV3 (NADH:ubiquinone oxidoreductase subunit V3)
